# Xeroderma

Organism: Homo sapiens
Source: Harmonizome dataset DisGeNET Gene-Disease Associations
Set type: disease
Association: gene-disease associations curated from genetic association studies
Measurement: genetic association by data aggregation from genome-wide association and other genetic association studies

Genes (7):
POLH PNPLA1 GJB2 XPA SUPV3L1 ATR XPC

Link: https://www.disgenet.org/browser/0/1/0/C0043345
